# ammonium transmembrane transporter activity (GO:0008519)

Organism: Caenorhabditis elegans
Source: WormEnrichr library Coexpression Predicted GO Molecular Function 2018
Set type: genes predicted for the term from their co-expression with genes already linked to it

Genes (200):
aat-5, abts-3, acr-19, acr-23, aex-3, aex-6, aldo-1, amt-2, amt-3, arrd-17, avr-14, avr-15, C01C4.3, cal-4, camt-1, cat-1, ccb-1, cccp-1, cest-19, cfi-1, cha-1, che-7, cho-1, cka-2, ckk-1,
ckr-2, clip-1, cmk-1, cpna-4, cpna-5, daf-37, daf-38, deg-3, des-2, dgk-1, dkf-2, dlk-1, dop-1, dop-2, dop-3, dop-5, dop-6, dyn-1, eat-4, egl-2, egl-21, egl-23, egl-3, egl-36, egl-47,
exp-2, F10E7.9, F21D12.3, F43C9.2, flp-1, flp-11, flp-13, flp-18, flp-22, flp-7, flp-9, gar-1, gar-2, gbb-1, gbb-2, gem-1, glb-6, glc-3, glr-3, glr-5, gnrr-4, gpa-14, gpa-2, gpa-3, gpa-7,
gpcp-1, gst-36, H10E21.5, hif-1, ida-1, inx-1, irk-1, jnk-1, K03A1.4, K11H12.9, kcc-2, kcnl-1, kcnl-2, kcnl-3, kcnl-4, kin-2, klp-4, klu-1, klu-2, kvs-1, kvs-3, kvs-5, lgc-30, lgc-37, lgc-38,
lgc-39, lgc-41, lgc-46, lgc-50, lgc-56, lgc-57, lgc-58, lin-18, lron-14, M03C11.1, marc-5, mca-3, mec-1, mec-4, mef-2, mgl-2, mgl-3, mod-1, nac-3, ncx-4, nep-2, nhr-6, npr-1, npr-16, npr-18,
npr-27, npr-28, npr-3, npr-4, odr-10, odr-3, pde-1, pde-4, pde-6, pdfr-1, pept-3, pitp-1, plc-1, ptl-1, rab-3, rab-37, rnp-9, saeg-1, sbt-1, scd-2, seb-3, ser-2, ser-4, ser-7, shk-1,
shl-1, shw-1, slo-2, snt-1, snt-3, snt-4, snt-5, snt-7, sta-1, sulp-1, syd-1, tag-180, tax-6, tba-5, tbc-16, tbc-8, tmc-1, tom-1, tpa-1, trk-1, trp-1, trp-2, twk-17, twk-29, twk-39,
twk-43, twk-7, twnk-1, tyra-3, ubc-17, ubc-21, unc-10, unc-103, unc-104, unc-13, unc-14, unc-18, unc-2, unc-25, unc-31, unc-36, unc-43, unc-47, unc-49, unc-58, unc-7, unc-77, unc-80, unc-9, zyx-1
